Night blindness, stationary
Homo sapiens, Enrichr library DisGeNET

Set type: genes associated with a disease
Resource: https://www.disgenet.org

Genes (18):
- CABP4 (calcium binding protein 4)
- CACNA1F (calcium voltage-gated channel subunit alpha1 F)
- ERG (ETS transcription factor ERG)
- FGFR2 (fibroblast growth factor receptor 2)
- GNAT1 (G protein subunit alpha transducin 1)
- GPR179 (G protein-coupled receptor 179)
- GRK1 (G protein-coupled receptor kinase 1)
- GRK7 (G protein-coupled receptor kinase 7)
- GRM6 (glutamate metabotropic receptor 6)
- LRIT3 (leucine rich repeat, Ig-like and transmembrane domains 3)
- NYX (nyctalopin)
- PDE6B (phosphodiesterase 6B)
- RDH5 (retinol dehydrogenase 5)
- RHO (rhodopsin)
- SAG (S-antigen visual arrestin)
- SLC24A1 (solute carrier family 24 member 1)
- TRAPPC9 (trafficking protein particle complex subunit 9)
- TRPM1 (transient receptor potential cation channel subfamily M member 1)
